# IKI1 (Elongator subunit IKI1)

Organism: Saccharomyces cerevisiae
Source: TFLink, small- and large-scale evidence

Targets (1422):
RRP12, RPM2, DML1, RTT10, YTM1, SPL2, DUT1, NMD3, SYG1, BEM3, FRA1, CCT4, PRM5, GRX1, GPT2, SCH9, IDS2, NIS1, RCF2, GAT1, ELF1, HCH1, SUV3, STE14, AIP1,
ADH7, AIM7, GRX2, CAF20, SOL3, SUM1, MPM1, POP6, ITC1, VNX1, NOP8, PUT2, PAC10, PTC5, FRT1, ATG5, NOP7, BUD19, HNT1, MPT5, RPO21, RPP1A, TCB1, ENA2, PLB2,
YMD8, RPS21B, PMA2, ADE6, GOT1, ARL1, GEP4, HEL2, PFK1, AVT1, FET4, CAP1, DSE2, YDJ1, RPL15B, TOP2, VTC4, MRPL33, REV1, ALG8, BFR1, HRD3, FRS1, TOA2, GRX7,
CUP2, ASI1, ACF2, SGF11, MSC6, KAP120, RPS18B, UGA1, TCP1, UTP14, GAA1, RPL12A, NIP1, GDS1, COX5A, SSN3, COA4, SPP382, RPS4B, SFT1, TRX2, FAP1, QCR2, UTP4, ARE1,
MKK1, LDB19, CCC1, LEU3, SPT14, EMC4, CDC31, ETT1, COA1, SKO1, THS1, SPT20, TOM22, YCP4, BUD9, NTH2, SYS1, ROK1, TNA1, NAN1, VPH2, KTR2, RPL23B, MMR1, INM2,
YPT1, STP4, BXI1, RPS23B, PEX17, ERP4, HNT2, CTR2, PTP1, RPN1, DFR1, SEC26, HEM1, KRE33, UPS2, SSP120, RIM1, NUP2, ATP14, RPL19A, RPA12, NOC2, SSU1, RPL1A, STE23,
NOG1, NAT2, ACS2, PRT1, APT1, ADE4, GPM1, CWP1, GLT1, GYP6, ASG1, SMC2, NOP2, NAB3, GUK1, PUF4, HYR1, FSH2, MSN2, RPS14A, STB6, MKS1, AVO1, RPS9A, ADE13,
VID22, SMF3, SAC1, RPL26B, TMA16, RPA190, HUA1, RPL33A, IRC21, LDB18, DLD1, PHO8, ABZ1, CKA2, NRP1, HOG1, PRP3, GPI11, LCL2, ERG2, SGS1, HEF3, HMG1, NCS2, TIM44,
PKH2, ILS1, DAL3, HTA2, ARV1, MRS2, AKR1, RPL40A, SDO1, POP8, MRPS16, HHF1, MGR2, ALG7, KRI1, FUN12, PIN4, TMC1, SFH5, MIP1, CSE2, CAF130, TOM20, RPL29, ZRC1,
RPL17B, HTB1, ATP20, ECL1, LDB16, TIM13, SLA2, PEP5, MRPL38, ERV2, TCB3, RPS15, NOP56, MYO5, NPC2, RAD28, DIF1, RRP6, IES4, PNC1, DDR48, ABP140, SUN4, CHS2, RSM10,
MBF1, GAT2, RPL36B, RGR1, RPL9B, YRF1-1, TOM71, KRE5, MET6, GEX2, CRT10, DIP5, SSY5, MRPL9, SPT4, RTP1, URA2, AIM34, KSS1, FLO1, UBA1, MRPL6, MRPL32, SIP5, TCD2,
YRF1-6, ECM15, SIN3, SEC27, MRP21, PUT3, MAK3, ALG12, NMA111, HOM3, FEN2, GON7, RRP40, GCD6, DEF1, KGD4, PRS1, STE18, SSH1, DIP2, SMX2, RPS12, RPL33B, ILV2, YCK3,
DLD2, MBA1, VHT1, AIM20, GUT2, EFM1, SEI1, ACC1, SLN1, MET31, COG5, PMP2, RPL19B, THI7, YRF1-7, ITR2, ELP3, YPI1, IZH4, SNX3, HOF1, YSH1, PTR2, AHT1, SEC59,
IKI3, HST1, SPB1, GIM5, ILM1, ULS1, AIM41, RPS7A, LYP1, VPH1, SAP185, SEC8, CIS3, RPS6B, AMN1, SCW10, GIS4, SRP101, RPL11B, ECM16, ATP18, SPG3, MRPL27, KAP104, VPS38,
RPL22B, SCP160, HSC82, YNK1, SEC22, RPL20A, UBC9, RPL43A, TRM112, RPS19B, TIS11, IGO1, CBR1, CTF19, EEB1, HOL1, ABF2, RPS27B, MRPL31, PUB1, AGA2, SML1, SEC11, MDM20, YOP1,
DNM1, COQ5, FAR11, EXO1, SEN54, STI1, ATG27, WHI2, MRS6, RPS10A, AGA1, PEX2, VMA3, ATX1, MKK2, NOP53, MRPL49, FAA4, IXR1, ERP6, PET309, PET494, RPS6A, URM1, MID1,
IMP1, FAA1, SSM4, PUF2, LIP1, RCR1, UTP13, CCW12, FAS1, PMT6, DRS1, NHA1, MRM2, ATP1, RPL16A, PAC1, RPL34B, RPS31, RSM19, OXA1, GNT1, RPL42B, ENA1, YRA2, ADI1,
VBA4, VPS34, ASN2, HXT2, HAP4, ARP9, FOL1, ACE2, SRP72, INM1, TRP2, RPS28B, HTS1, FOL3, ARP5, TAT2, OCT1, MRPL28, NMD5, ACB1, SKP2, UGA3, RPL26A, LSM2, RET3,
TCB2, TIM18, PET20, MRPL37, IRC23, MRPL1, SED1, VAC8, ELC1, RPA34, YFH1, RME1, PDE2, NIP7, DPH6, NUP42, ADE5, CRR1, OPI10, ATP7, YIP3, TVP18, ATG26, ARC18, QCR6,
TPO1, SVP26, RIO1, DPL1, AAP1, KRE1, ISA2, INH1, RPG1, PSF3, ROY1, PAN2, YKT6, GRX5, MSC2, ARH1, PHO81, CDC42, KGD1, MNT4, PEX32, GRE2, ERG7, ACO2, DUS3,
GYL1, TAH1, DSK2, FUN14, PDH1, TIM12, ECM8, UFO1, MEX67, RRT12, OM14, GAS3, VTC2, BET3, ISU2, SWI1, RNH203, SRO7, IOC4, FPR1, FLO5, ERV14, NAT1, MNL2, PSD2,
FCP1, PNP1, CFD1, SSY1, GGA2, NTO1, INA17, OAF3, RPL6A, HRP1, QCR9, MAE1, GNA1, RPL37B, MED1, LYS4, LAM1, PHM6, VPS35, KGD2, KRS1, SCW11, RCO1, ERV15, EMC1,
MCH5, CYC1, PAM17, PEP3, FLO8, GCD1, RPS1A, MAG2, EMC5, IMD4, KEL3, BET5, RPL7B, PCL1, YEF3, RPP2A, AAD16, AHC2, VMA7, SLM4, SPI1, LAC1, SNA2, RPN2, STM1,
LSM7, PEX6, ASE1, AFT2, MGA2, IRC24, RPL22A, MER1, TY1B-JR2, MRP10, BET1, ICS3, NCP1, SPO19, ATP15, CCW22, FRS2, YBP1, SUP45, VTC1, BUD27, DLS1, GIS1, VAM3, HSH155,
AFT1, ALG14, GCD11, CNA1, NUP133, BLI1, SAC6, HOT13, CBF5, SBE2, ZPR1, PRM15, TIM8, CNL1, RET1, VPS74, SRP1, COX14, RIB4, AAD10, RAD33, SYN8, RNR1, RPS8B, RPS30B,
FUB1, BNA2, RPB7, BUD28, RPL21A, MRP8, SND2, PAB1, RPS19A, IMG2, MUB1, FPR4, PGS1, HYP2, HMLALPHA2, NTF2, NMD2, GRX8, ATP2, RKM1, CFT1, EDC2, SNO3, YSY6, CUE1,
DPS1, HOR7, UPS1, RPB10, ERS1, ATM1, RPL31A, RPP2B, BUD23, NPR1, VAS1, MIC27, RPS11A, QCR8, TIM10, RPL41A, RIB5, MPC1, PAD1, YBT1, TMA7, RVB2, MMF1, MET4, TY1B-LR1,
SWS2, SNL1, SNA3, CSE1, COX4, RIX1, MDL1, GUD1, RPL43B, EMC6, PDX3, TPI1, DSS4, CGI121, LEU4, MPC2, NOC3, LSM8, PML39, NOP10, RPN13, PRY2, SFP1, TAF9, BSC1,
RPS17B, NST1, HDA1, IPI3, EAF6, MEP1, RPS1B, CNB1, RPE1, CBC2, VPS68, EMP70, SET2, POM33, RPS24B, PRP8, HIS7, TRS20, SAS10, MDJ2, AFG2, MIX23, TY1B-DR6, ACO1, RPL32,
ASP3-4, SMF2, REX2, YET3, MIC12, PXA2, NOP16, SEM1, SEC21, VPS1, PRX1, MON2, DED81, EGD1, TY2B-OR1, MDM35, COX9, LOS1, HAM1, NTE1, RPL27B, ALB1, RPL25, ADD37, ATR1,
SHE4, RPS29B, KAP123, RTG1, OSH7, PTR3, EFT1, IMP2, YME2, SAN1, ASN1, HIR2, TDA9, TRM2, TRS130, FRK1, ILV1, PES4, NHP6A, VPS3, FMP46, UBP8, RPL14A, KAP95, PBY1,
DCR2, RPL18A, RPL36A, KNS1, GCR1, AEP1, QCR7, FCY1, FRE7, APQ12, BOL3, TRM44, IDP1, IDP3, HMF1, SOD2, CHO2, ATP5, POR2, DIA2, RPL37A, GUA1, FLC3, RPL31B, FAS2,
DSE4, VBA1, GCN20, SWI3, DSF1, CQD2, RPL16B, MMS2, HUB1, BNA1, AIM44, TAZ1, NAB6, AVL9, MRPL20, THG1, RHO3, ERG5, SEC62, GSP1, BCH1, AIM19, PUS7, YRF1-3, PPH21,
YNG1, COP1, CDC55, SEC12, POM152, ASP3-3, NAM7, MXR2, RAT1, THI72, SND3, YME1, SAR1, PSE1, MDM31, PRP43, HER1, RLI1, THI6, CET1, RPL35A, RSM27, FRQ1, SDH5, GND1,
NUP100, NOP4, UBI4, SMA2, RPL17A, RRB1, DAL2, PST2, ALO1, MIX14, EMC3, PPT2, RTC6, NUP120, SVF1, PRE8, SRL1, ALG13, URK1, APL6, PDR5, CLN3, SNU66, RFC1, RIF1,
PGA2, MRPL39, CAT8, UBC7, GUS1, ROX3, COF1, ATF2, CCT5, SYH1, TIM50, RPL35B, YAH1, LSM6, COQ9, POF1, RPL38, MSS116, DED1, ISD11, HTZ1, SOD1, PMP3, KEX2, LEU9,
SIC1, TIR1, ALR1, SET1, AIM14, EMW1, UBC12, SND1, RIB2, HIS4, KIN1, RPC10, SUP35, RUB1, SNC1, SOR1, RBD2, OST4, BMS1, RDL1, CLA4, SPS2, PWP1, MRPL36, COX6,
DBP6, RPL11A, TRM3, FET3, RRP5, MRPS18, TY1B-PR2, TPA1, RPL24A, SVS1, NEW1, SKY1, CHA4, TEA1, MNL1, DDR2, UTP15, RSC2, TMN3, MSN5, COX13, AAT2, FRE1, PLP1, TOM7,
DCG1, RPC82, TY2B-DR1, TIF4631, ERG28, ATG12, RCK2, ERC1, PRE3, NAM9, RPL20B, SEC66, HEM3, GYP8, RPS10B, POP5, POC4, CIT1, DGK1, RSC58, BRE5, ORM2, DSE1, YRF1-4, TEN1,
POP7, NOP14, HTB2, DAP1, RPB8, MCM4, UFE1, PAT1, EAP1, SYO1, DIA1, TIR4, NRT1, ANB1, GRS1, ZEO1, TPM1, ENP2, SSB1, CCT7, ORC6, SFB2, ECM19, NOP58, ARN2,
BAT2, SAD1, RSM18, ECM22, RPL12B, GCV3, UMP1, ARC15, VPS16, NOP9, HMS2, RPS30A, DAP2, MYO2, MLC1, MRP17, GDH3, GAL11, SEC72, ISW2, SDA1, RPS25B, COR1, COX7, SMI1,
YCH1, YIP4, SUI1, UTP25, RPL27A, NIP100, DIS3, HNM1, SAP30, RPS29A, TDA7, RPL28, MNT3, COQ11, RPL1B, MMS22, AST1, PMT3, DSL1, SNU114, RPA135, NNT1, SRP68, FKS1, TRX1,
ARG8, BUD21, RNA1, PSK2, BRO1, REA1, LRO1, COX12, SDH1, MIR1, GDI1, ADE17, UTR4, RPL4A, RPS17A, ERB1, MRPL13, RPS26A, RPL30, ERG6, SIT1, EFR3, SVL3, RPL2A, RPS9B,
MES1, EMP24, PWP2, BPL1, SCS22, YCK1, HTA1, RPS26B, PPQ1, MRPS12, HAL5, AAH1, ERV25, COX16, IMP2', ECM30, GSH1, PBA1, HRD1, HRT1, OXR1, ATG11, COX8, ISA1, EGT2,
PHS1, ARG7, RPL42A, RBL2, ADE3, FRE8, CHS7, YHB1, RPS13, RPB11, ATP17, PDC2, CPR2, ARF1, ADE2, STP3, UTP21, UPC2, RPL14B, GET2, RPB9, HCA4, ROM2, SRV2, AIM36,
TRM1, RIP1, SCT1, RTS1, MCH4, GPI13, CDC26, PFK2, HSP82, ZDS1, ERG26, SRB6, MAK5, SSS1, HHT1, RPL6B, HRI1, NCL1, TY1B-PL, TY1B-JR1, PUP3, RPP1B, YKE2, PRY3, FAA3,
TIM17, ATP23, MNE1, ZUO1, TRE1, CDC5, SUB2, NDI1, MMT1, STT3, OAC1, RHO2, ACP1, CPR3, ERP1, CLF1, BNI1, SPC3, UGO1, SDH8, GRX4, RPL13B, CTS1, TSA1, SST2,
MSD1, ARG4, GPI16, RAD53, ATP16, MIX17, SSZ1, ZIM17, ASP3-2, YET2, SDH3, VTC3, SBP1, RPL40B, GCN4, STT4, MRPL44, SPC2, SSK22, VIP1, YCF1, RPL23A, UBC4, PKR1, RPS16B,
TYW1, HAL9, CYB2, APP1, ORC5, HIM1, TAH18, ERD2, CLN2, SEC10, MST28, AMD1, VTI1, LSM5, LDB7, DBP2, BUD7, CRM1, MRX7, SSC1, TAT1, FCY2, FYV5, RPL21B, SBH2,
MTR2, YRF1-2, RFS1, SDH4, RPS8A, ECM13, DSS1, VPS55, HMRA2, RIM101, GZF3, ALT1, RSM7, COT1, YRF1-5, TOS6, PMT1, SPE4, QCR10, MTR4, SMT3, CSN9, SMD3, QRI5, SWI6,
RPS21A, MPC3, RPL7A, IRA2, CCW14, VMA11, ATP8, RSC3, CDC25, ABZ2, SOH1, UTP22, LRE1, PGC1, MSH2, EGD2, DSE3, RAD23, UBC11, STV1, XYL2, LYS21, ARF2, OLE1, THO2,
OAZ1, MDE1, CTR9, CYT1, PET8, SDC25, HSP10, MET14, RPS23A, PRP2, CPR5, MIM1, SNU13, PMP1, MCM5, SDH2, SOM1, MED11, RPS22B, DCP2, ALG9, AHP1, TGL1, YPT7, APL5,
SPT5, VMA13, SCD5, NTC20, RPS25A, JEN1, OCA2, SWM2, PPM2, ALA1, CWP2, CLU1, NBA1, SRC1, ATG33, IRC20, RCN2, YET1, RDL2, EST3, PUN1, ARC19, SPO21, RDI1, ERG9,
ARB1, IFH1, RPL34A, SEC63, ALT2, MSO1, SGD1, UIP3, MET12, OLA1, APE2, PTH1, GDH1, PTM1, WHI3, YPS3, TSA2, BFR2, CYT2, SDL1, VPS33, CMD1, MSL5, CDC60, IRC7,
SOL4, RFA2, LEU1, ENB1, SNQ2, EPS1, GAL2, FKH2, COX17, SCM4, TMA19, SNC2, SLP1, HRR25, ATP3, STO1, RPL5, NOT3, ATP19, IMG1, HAS1, SNO1, BEM1, MOT1, SRP21,
ALY1, PMT4, VMA9, ASP3-1, TRE2, AAD15, PET9, SPC1, MDL2, PIH1, RGT1, STF2, TIM11, PIN3, NYV1, CCR4, CDC14, LAS21, RPS11B, MKT1, SIS2, SSE1, MSC3, TIF11, CUE4,
AUS1, RPS18A, RPS27A, PPS1, TSR4, PRE7, MRN1, GPX2, UME6, GIP3, APS2, BUD6, SPC29, RPL18B, ADE16, TOM6, TVP15, ATF1, DFG10, URB2, TRM5, KIN2
